GO0048245 eosinophil chemotaxis
Homo sapiens, miEAA, miRWalk GO mature

microRNAs (5):
hsa-miR-125a-5p, hsa-miR-148b-3p, hsa-miR-26b-5p, hsa-miR-335-5p, hsa-miR-98-5p
